Organism: Rattus norvegicus
Source: Alliance of Genome Resources disease annotations
Evidence codes: IEA electronic annotation

Associated genes (1):
- Pnldc1 (PARN like ribonuclease domain containing exonuclease 1): implicated via orthology, IEA based on PNLDC1 (Hsa)

Disease: spermatogenic failure 57
A spermatogenic failure characterized by male infertility due to error-prone meiosis of germ cells and spermatogenic arrest at the late pachytene stage that has material basis in homozygous or compound heterozygous mutation in the PNLDC1 gene on chromosome 6q25.3.
Identifier: DOID:0112338
Synonyms: SPGF57
Parent terms: is a autosomal recessive disease; is a spermatogenic failure
